Organism: Rattus norvegicus
Source: Rat Genome Database disease ontology annotations
Evidence codes: ISO sequence orthology

Genes annotated directly (8):
- Rps6ka3 (ribosomal protein S6 kinase A3): ISO from CTD PMID:8955270
- Vdac1 (voltage-dependent anion channel 1): ISO from CTD PMID:8726225
- Crh (corticotropin releasing hormone): ISO from CTD PMID:1335535
- Lrrk2 (leucine-rich repeat kinase 2): ISO from CTD PMID:31174552
- Abat (4-aminobutyrate aminotransferase): ISO from CTD PMID:10407778
- Folr1 (folate receptor alpha): ISO from CTD PMID:19732866
- Mecp2 (methyl CpG binding protein 2): ISO from CTD PMID:20098342
- Ercc6 (ERCC excision repair 6, chromatin remodeling factor): ISO from CTD PMID:18628313

Further genes annotated to more specific terms (95):
- Aars2 (alanyl-tRNA synthetase 2, mitochondrial)
- Aco2 (aconitase 2)
- Adcyap1 (adenylate cyclase activating polypeptide 1)
- Ankrd11 (ankyrin repeat domain 11)
- Apoe (apolipoprotein E)
- Aptx (aprataxin)
- Arfgef1 (ARF guanine nucleotide exchange factor 1)
- Arnt2 (aryl hydrocarbon receptor nuclear translocator 2)
- Arsa (arylsulfatase A)
- Asns (asparagine synthetase (glutamine-hydrolyzing))
- Asxl3 (ASXL transcriptional regulator 3)
- Atad3a (ATPase family, AAA domain containing 3A)
- Atp1a2 (ATPase Na+/K+ transporting subunit alpha 2)
- Bcl11a (BCL11 transcription factor A)
- Brat1 (BRCA1-associated ATM activator 1)
- Brpf1 (bromodomain and PHD finger containing, 1)
- Cacna1c (calcium voltage-gated channel subunit alpha1 C)
- Cacna1h (calcium voltage-gated channel subunit alpha1 H)
- Cad (carbamoyl-phosphate synthetase 2, aspartate transcarbamylase, and dihydroorotase)
- Ccdc174 (coiled-coil domain containing 174)
- Cd96 (CD96 molecule)
- Cdh18 (cadherin 18)
- Chd5 (chromodomain helicase DNA binding protein 5)
- Chd8 (chromodomain helicase DNA binding protein 8)
- Chrnb1 (cholinergic receptor nicotinic beta 1 subunit)
- Cplane1 (ciliogenesis and planar polarity effector complex subunit 1)
- Csnk2a1 (casein kinase 2 alpha 1)
- Ctla4 (cytotoxic T-lymphocyte-associated protein 4)
- Cul4b (cullin 4B)
- Cux1 (cut-like homeobox 1)
- Dcps (decapping enzyme, scavenger)
- Dph1 (diphthamide biosynthesis 1)
- Ebf3 (EBF transcription factor 3)
- Emc1 (ER membrane protein complex subunit 1)
- Emg1 (EMG1 N1-specific pseudouridine methyltransferase)
- Erc1 (ELKS/RAB6-interacting/CAST family member 1)
- Ercc4 (ERCC excision repair 4, endonuclease catalytic subunit)
- Fh (fumarate hydratase)
- Fibp (FGF1 intracellular binding protein)
- Foxp2 (forkhead box P2)
- Gnb5 (G protein subunit beta 5)
- Gpaa1 (glycosylphosphatidylinositol anchor attachment 1)
- Gpr88 (G-protein coupled receptor 88)
- Grin2a (glutamate ionotropic receptor NMDA type subunit 2A)
- Herc1 (HECT and RLD domain containing E3 ubiquitin protein ligase family member 1)
- Hgsnat (heparan-alpha-glucosaminide N-acetyltransferase)
- Iqsec2 (IQ motif and Sec7 domain ArfGEF 2)
- Kat6a (lysine acetyltransferase 6A)
- Kat6b (lysine acetyltransferase 6B)
- Kcnj11 (potassium inwardly-rectifying channel, subfamily J, member 11)
- Kcnj6 (potassium inwardly-rectifying channel, subfamily J, member 6)
- Kdm1a (lysine demethylase 1A)
- Kif13a (kinesin family member 13A)
- Kremen1 (kringle containing transmembrane protein 1)
- Mapt (microtubule-associated protein tau)
- Med25 (mediator complex subunit 25)
- Mpc1 (mitochondrial pyruvate carrier 1)
- Mrtfb (myocardin related transcription factor B)
- Myt1l (myelin transcription factor 1-like)
- Naa10 (N(alpha)-acetyltransferase 10, NatA catalytic subunit)
- Nalcn (sodium leak channel, non-selective)
- Nono (non-POU domain containing, octamer-binding)
- Phgdh (phosphoglycerate dehydrogenase)
- Pik3r5 (phosphoinositide-3-kinase, regulatory subunit 5)
- Pnkp (polynucleotide kinase 3'-phosphatase)
- Pogz (pogo transposable element derived with ZNF domain)
- Polr2a (RNA polymerase II subunit A)
- Ppm1d (protein phosphatase, Mg2+/Mn2+ dependent, 1D)
- Prkce (protein kinase C, epsilon)
- Psat1 (phosphoserine aminotransferase 1)
- Psen1 (presenilin 1)
- Psph (phosphoserine phosphatase)
- Puf60 (poly-U binding splicing factor 60)
- Rai1 (retinoic acid induced 1)
- Rpl10l (ribosomal protein L10 like)
- Scn2a (sodium voltage-gated channel alpha subunit 2)
- Setx (senataxin)
- Slc33a1 (solute carrier family 33 member 1)
- Smg9 (SMG9 nonsense mediated mRNA decay factor)
- Snip1 (Smad nuclear interacting protein 1)
- Son (SON DNA and RNA binding protein)
- Spr (sepiapterin reductase)
- Srpx2 (sushi-repeat-containing protein, X-linked 2)
- Strada (STE20 related adaptor alpha)
- Sufu (SUFU negative regulator of hedgehog signaling)
- Surf1 (SURF1, cytochrome c oxidase assembly factor)
- Taf6 (TATA-box binding protein associated factor 6)
- Tbck (TBC1 domain containing kinase)
- Trio (trio Rho guanine nucleotide exchange factor)
- Trpv4 (transient receptor potential cation channel, subfamily V, member 4)
- Ttc19 (tetratricopeptide repeat domain 19)
- Tuba1a (tubulin, alpha 1A)
- Unc80 (unc-80 subunit of NALCN channel complex)
- Ywhaz (tyrosine 3-monooxygenase/tryptophan 5-monooxygenase activation protein, zeta)
- Zc4h2 (zinc finger C4H2-type containing)

Disease: Psychomotor Disorders
Abnormalities of motor function that are associated with organic and non-organic cognitive disorders.
Identifier: DOID:9008514
Synonyms: Developmental Psychomotor Disorder; Developmental Psychomotor Disorders; Psychomotor Impairment; Psychomotor Impairments
Parent terms: is a Neurobehavioral Manifestations
Child terms with annotated genes: Bowen-Conradi syndrome (1); PHGDH deficiency (1); PSAT deficiency (1); PSPH deficiency (1); Ogden syndrome (1); infantile cerebellar-retinal degeneration (2); apraxia (39); ZTTK syndrome (1); diphthamide deficiency syndrome 1 (1); polyhydramnios, megalencephaly, and symptomatic epilepsy (1); mitochondrial pyruvate carrier deficiency (1); Bainbridge-Ropers syndrome (1); Lodder-Merla syndrome type 1 with impaired intellectual development and cardiac arrhythmia (2); cerebellar atrophy, visual impairment, and psychomotor retardation (1); Harel-Yoon syndrome (1); sepiapterin reductase deficiency (1); fumarase deficiency (1); C syndrome (1); Macrocephaly, Dysmorphic Facies, and Psychomotor Retardation (2); Infantile Hypotonia with Psychomotor Retardation (4); Okur-Chung Neurodevelopmental Syndrome (1); Psychomotor Agitation (14); Cleft Palate, Psychomotor Retardation, and Distinctive Facial Features (1); Asparagine Synthetase Deficiency (2); Parenti-Mignot Neurodevelopmental Syndrome (1); Al-Raqad Syndrome (1); Verheij Syndrome (1); Childhood-Onset Chorea with Psychomotor Retardation (1); Alazami-Yuan Syndrome (1); INTELLECTUAL DEVELOPMENTAL DISORDER WITH GASTROINTESTINAL DIFFICULTIES AND HIGH PAIN THRESHOLD (1); Basel-Vanagaite-Smirin-Yosef syndrome (1); Genitopatellar Syndrome (1); Congenital Cataracts, Hearing Loss, and Neurodegeneration (1); HEART AND BRAIN MALFORMATION SYNDROME (1); Psychomotor Retardation, Epilepsy, and Craniofacial Dysmorphism (1); INTELLECTUAL DEVELOPMENTAL DISORDER WITH PERSISTENCE OF FETAL HEMOGLOBIN (1); THAUVIN-ROBINET-FAIVRE SYNDROME (1); Developmental Delay, Epilepsy, and Neonatal Diabetes (1); Keppen-Lubinsky Syndrome (1); Intellectual Developmental Disorder with Dysmorphic Facies and Ptosis (2); Glycosylphosphatidylinositol Biosynthesis Defect 15 (1)
